GO term: UDP biosynthetic process
Species: Danio rerio
Database: Gene Ontology annotations
Description: The chemical reactions and pathways resulting in the formation of UDP, uridine (5'-)diphosphate.
Identifier: GO:0006225
Synonyms: UDP anabolism; UDP biosynthesis; UDP formation; UDP synthesis
Parent terms: is a pyrimidine ribonucleoside diphosphate biosynthetic process; is a pyrimidine ribonucleotide biosynthetic process; is a UDP metabolic process
Aspect: biological process
Evidence codes: IBA biological aspect of ancestor

Genes annotated directly (2):
- ak9 (adenylate kinase 9): involved in, IBA
- cmpk1 (cytidine/uridine monophosphate kinase 1): involved in, IBA
